GO0030913 paranodal junction assembly
Homo sapiens, miEAA, miRWalk GO mature

microRNAs (13):
hsa-miR-215-5p, hsa-miR-331-3p, hsa-miR-16-5p, hsa-miR-335-5p, hsa-miR-24-3p, hsa-miR-192-5p, hsa-miR-1-3p, hsa-miR-132-3p, hsa-let-7b-5p, hsa-miR-148b-3p, hsa-miR-155-5p, hsa-miR-326, hsa-miR-1260b
